maintenance of animal organ identity
Canis lupus familiaris, Gene Ontology annotations

The process in which the identity of an animal organ is maintained. Identity is considered to be the aggregate of characteristics by which a structure is recognized.

Identifier: GO:0048496
Parent terms: is a negative regulation of cell differentiation; part of animal organ development
Aspect: biological process
Evidence codes: IEA electronic annotation

Genes annotated directly (3):
- ADGRV1 (adhesion G protein-coupled receptor V1): involved in, IEA
- NPHP3 (nephrocystin 3): involved in, IEA
- PKP2 (plakophilin 2): involved in, IEA
